# MLXIPL (MLX interacting protein like)

Organism: Homo sapiens
Source: ChEA3 tissue library, prostate
Content: genes co-expressed with the factor in samples of this tissue

Co-expressed genes (300):
STMND1, TMEM145, GUSBP5, FLACC1, ABHD1, SEC14L4, MAST1, C1orf35, AC009967.3, MAEL, TBCAP2, NR1I3, PTCD1, PDE6B, GRK4, FGF22, GPR35, RP11-1016B18.1, HOATZ, MYOG, LY6G5C, NENF, DOC2A, CAMK2A, CDHR4,
ZNF157, MTCO1P25, TEKT3, FAM161A, LYPD5, FAAP24, IFT122, RASA4CP, PECR, PSPN, RAB29, ODAPH, AC111200.2, DUSP28, CYP8B1, DDX25, TMEM239, DSTYK, EFCAB10, P2RX3, CSTL1, MTND2P12, RAB13, MYL10, ANKRD16,
RP11-354K4.1, CNDP1, RP1-296G17.3, LDHBP1, RPGRIP1, PRR23C, NQO2, SLC49A3, ZNF90P3, SLC39A4, FLG2, AL354828.1, DLEC1, CHIAP2, ASB15, ZNF273, AC083899.1, PTGIR, ERMN, HMGN1P10, RP11-804M7.1, DPP6, GAREM2, STX1B, TFR2,
ZNF257, AC013474.4, SIX3, RPL12P27, RP11-444E17.6, SUN3, ARHGEF39, SPATA31A7, ZNF414, RP4-701O16.5, FRG1EP, MTND4P30, EOMES, PDCD6IPP2, SLC36A2, CMB9-22P13.1, RP11-23E10.4, GP1BB, ALKBH4, ZNF114, NIFKP4, AC004953.1, KCTD19, IL24, GALNT9,
PHKG1, AC008686.1, FAM221B, CRLF2, RP11-90O23.1, NAP1L6P, DNAJC5B, ARID3A, SMARCAL1, CHCHD5, TERB1, RAD9A, HMGB1P39, ZG16, MYLK4, PSMD10P2, RP11-34P1.1, BRICD5, P2RY11, CEP19, OR6R2P, MGC2752, DGCR6, PDILT, GASK1A,
RP11-315D16.2, RP11-44D5.1, GGTA2P, DGAT1, GP5, AC136289.1, POU6F2, PIGM, RP11-93O17.2, DRC12, CHST5, RP11-734E19.1, RP11-480O10.2, MOV10L1, RND2, LL0XNC01-131B10.2, RPL21P122, FOXH1, SHC1P2, RP11-390M11.1, NPM1P4, RPSAP36, MARCHF9, COL20A1, NDUFS6,
TBXA2R, PRR19, FAM78A, DAND5, FUZ, TMEM17, DEGS2, POMT2, RMND5B, CTD-2501B8.1, NPB, ZNF396, KRTAP5-4, SLC25A48, AC068044.1, CENPK, RP11-43P5.1, AIPL1, CTD-2090I13.3, CTC-479C5.12, SLC28A2, RSPH9, CELF5, PRLHR, ADAM5,
HAUS5, OR1AB1P, CTD-2369P2.10, CHI3L1, GBP1P1, RP11-36C20.1, RPL12P13, STK16, SERPINB10, NCR1, NOM1, SPDYE7P, GBA1LP, SCYL3, TBCAP3, MTND1P10, HNRNPA1P3, CTC-260F20.3, PIGX, METRN, GRM3, PPM1N, RP11-266I3.1, TTPA, TIMM50,
DNAJC17, SHCBP1L, CTC-454I21.3, CCL15, CRIPTO, TRIML2, PRKN, POLR1G, MMP24, SNRNP35, RPL13AP6, SRPK2P1, AC074019.2, GS1-309P15.4, PTGDR2, DDX51, CRPPA, PPP1R14D, RP5-928E24.4, LRRCC1, RP11-434D2.9, RPL5P12, CCNB3P1, SPMIP8, CYP2B6,
DNAAF1, RP11-365F18.3, DNASE2, KLLN, FAM74A4, POLD4, SLC13A1, MXD3, RP11-820K3.2, EXOSC9, CCL22, ZNF567, PCDHB1, RP11-15G8.1, RPL23AP57, SYT14, CCR4, SLC60A2P1, SYT5, CTSLP2, PPP1R27, RP11-10G12.2, ADSS1, RPL23AP38, TRMT2A,
LRTOMT, GABBR2, RNASEK-C17orf49, ARL5C, KCNN1, MLIP, RP11-130L8.3, JMJD8, LSMEM2, RP11-29H23.5, MMAB, RP11-290O12.1, GEMIN6, DNAJC30, PPP1R42, ZSCAN10, KBTBD12, EIF5AL1, MIXL1, AARD, TM7SF2, CGREF1, FAM124A, AD000671.6, RPS11P6,
RPS8P10, HOXC9, HRK, RP11-48B14.1, ZNF526, MDGA2, HMGB1P1, MSANTD1, AK7, ZNF90, CBARP, TYRO3, CTU1, CCDC74BP1, RP11-983G14.3, GINS2, MOBP, ANKRD20A17P, RP11-294O2.1, EXD1, IL10, SLA2, LIN7B, PTMAP1, EMILIN3
